Organism: Homo sapiens
Source: Enrichr library GWAS Catalog 2025
Set type: genes mapped to variants associated with a trait
Resource: https://www.ebi.ac.uk/gwas

Genes (10):
IKZF1, ST6GAL1, IGH, ELL2, SMARCB1, TAB1, DERL3, FUT8, SYNGR1, MGAT3

Gene set: IGG SIALYLATION PHENOTYPES (MULTIVARIATE ANALYSIS)
